Curated Gene Ontology annotations of one organism
Evidence codes: ISS sequence or structural similarity; TAS traceable author statement

cytoplasm (cellular component, GO:0005737)
- tpiA2 (Probable triosephosphate isomerase 2): located in, ISS

extracellular region (cellular component, GO:0005576)
- hly (Listeriolysin O): located in, ISS

host cell membrane (cellular component, GO:0033644)
- hly: located in, ISS

host cell plasma membrane (cellular component, GO:0020002)
- hly: located in, ISS

cobalt ion transport (biological process, GO:0006824)
- ecfA2 (Energy-coupling factor transporter ATP-binding protein EcfA2): involved in, TAS PMID:15115801
- ecfA1 (Energy-coupling factor transporter ATP-binding protein EcfA1): involved in, TAS PMID:15115801

glycerol metabolic process (biological process, GO:0006071)
- glpK (Glycerol kinase): involved in, ISS

azobenzene reductase (NADP+) activity (molecular function, GO:0050446)
- azoR2 (FMN-dependent NADH:quinone oxidoreductase 2): enables, ISS PMID:15115801

cobalt ion transmembrane transporter activity (molecular function, GO:0015087)
- ecfA2: enables, TAS PMID:15115801
- ecfA1: enables, TAS PMID:15115801

glycerol kinase activity (molecular function, GO:0004370)
- glpK: enables, ISS

triose-phosphate isomerase activity (molecular function, GO:0004807)
- tpiA2: enables, ISS

Organism: Listeria monocytogenes serotype 4b str. F2365
